# 18757432-Table2a

Organism: Homo sapiens
Source: Harmonizome dataset GeneSigDB Published Gene Signatures
Set type: PubMedID
Association: gene-PubMedID associations by PubMedID of publication reporting gene signature
Measurement: association by data aggregation

Genes (59):
- PRLR (prolactin receptor)
- SH3BP2 (SH3 domain binding protein 2)
- GLDC (glycine decarboxylase)
- CALM1 (calmodulin 1)
- NAV1 (neuron navigator 1)
- STC2 (stanniocalcin 2)
- MT1X (metallothionein 1X)
- SERPINA1 (serpin family A member 1)
- MACC1 (MET transcriptional regulator MACC1)
- AP3M2 (adaptor related protein complex 3 subunit mu 2)
- TGFBI (transforming growth factor beta induced)
- HIP1 (huntingtin interacting protein 1)
- PLCE1 (phospholipase C epsilon 1)
- HDAC4 (histone deacetylase 4)
- CISH (cytokine inducible SH2 containing protein)
- CRIM1 (cysteine rich transmembrane BMP regulator 1)
- RAP1GAP (RAP1 GTPase activating protein)
- RHOF (ras homolog family member F, filopodia associated)
- SCAMP1 (secretory carrier membrane protein 1)
- KIF5C (kinesin family member 5C)
- MXI1 (MAX interactor 1, dimerization protein)
- RARA (retinoic acid receptor alpha)
- THBS1 (thrombospondin 1)
- ITGAL (integrin subunit alpha L)
- PRR7 (proline rich 7, synaptic)
- IL17D (interleukin 17D)
- HSD17B1 (hydroxysteroid 17-beta dehydrogenase 1)
- ADD3 (adducin 3)
- TMCC1 (transmembrane and coiled-coil domain family 1)
- SYT13 (synaptotagmin 13)
- IFT122 (intraflagellar transport 122)
- DPY19L3 (dpy-19 like C-mannosyltransferase 3)
- SYT15 (synaptotagmin 15)
- ZNF703 (zinc finger protein 703)
- ZMIZ1 (zinc finger MIZ-type containing 1)
- POLR2E (RNA polymerase II, I and III subunit E)
- PROSER2 (proline and serine rich 2)
- GPR153 (G protein-coupled receptor 153)
- FGFR2 (fibroblast growth factor receptor 2)
- TBC1D2 (TBC1 domain family member 2)
- SUSD4 (sushi domain containing 4)
- SPRED2 (sprouty related EVH1 domain containing 2)
- SEL1L3 (SEL1L family member 3)
- NSF (N-ethylmaleimide sensitive factor, vesicle fusing ATPase)
- GSTM4 (glutathione S-transferase mu 4)
- GATAD2A (GATA zinc finger domain containing 2A)
- KCNK5 (potassium two pore domain channel subfamily K member 5)
- FBXO32 (F-box protein 32)
- RCAN1 (regulator of calcineurin 1)
- PPARA (peroxisome proliferator activated receptor alpha)
- IGFBP5 (insulin like growth factor binding protein 5)
- STC1 (stanniocalcin 1)
- SH3BGRL2 (SH3 domain binding glutamate rich protein like 2)
- MAPKAPK3 (MAPK activated protein kinase 3)
- ACOT6 (acyl-CoA thioesterase 6)
- TFF3 (trefoil factor 3)
- PLPP5 (phospholipid phosphatase 5)
- IL6ST (interleukin 6 cytokine family signal transducer)
- PTPRG (protein tyrosine phosphatase receptor type G)

Study: PMID:18757432
Link: http://genesigdb.org/genesigdb/signaturedetail.jsp?signatureId=18757432-Table2a
